PMC1410746__F3
Homo sapiens, Harmonizome dataset PFOCR Pathway Figure Associations 2023

Genmapp view of the epidermal growth factor (EGF) signaling pathway (Pathway Figure Optical Character Recognition, )

Study: PMC1410746
Link: https://pfocr.wikipathways.org/figures/PMC1410746__F3.html
Set type: pathway

Genes (9):
- EGF (epidermal growth factor)
- EGFR (epidermal growth factor receptor)
- ELK1 (ETS transcription factor ELK1)
- ERBB2 (erb-b2 receptor tyrosine kinase 2)
- GRB2 (growth factor receptor bound protein 2)
- MAP2 (microtubule associated protein 2)
- MBP (myelin basic protein)
- NRAS (NRAS proto-oncogene, GTPase)
- SOST (sclerostin)
